# serine biosynthesis from glyoxylate

Organism: Saccharomyces cerevisiae
Source: YeastCyc, ConsensusPathDB

Genes (2):
- SHM1 (glycine hydroxymethyltransferase SHM1)
- SHM2 (glycine hydroxymethyltransferase SHM2)
